# autosomal recessive intellectual developmental disorder 73

Organism: Drosophila melanogaster
Source: Alliance of Genome Resources disease annotations
Evidence codes: IEA electronic annotation

An autosomal recessive intellectual developmental disorder that is characterized by global developmental delay with hypotonia and mildly delayed walking, impaired intellectual development with poor or absent speech, and mildly dysmorphic features and that has material basis in homozygous mutation in the NAA20 gene on chromosome 20p11.

Associated genes (1):
- Naa20A (N(alpha)-acetyltransferase 20 A): implicated via orthology, IEA based on NAA20 (Hsa)

Identifier: DOID:0081233
Synonyms: MRT73
Parent terms: is a autosomal recessive intellectual developmental disorder; is a Muscle Hypotonia
